# abnormal tumor latency

Organism: Mus musculus
Source: Mouse Genome Informatics, Mammalian Phenotype annotations of single-gene genotypes

anomaly in the expected time of onset of tumor occurrence

Genes whose perturbation gives this phenotype (1):
- Trp53 (transformation related protein 53): Trp53<tm1Tyj>/Trp53<+> PMID:16702401

Further genes annotated to more specific terms (27):
- Aldh2 (aldehyde dehydrogenase 2, mitochondrial)
- Brca2 (breast cancer 2, early onset)
- Bub1 (BUB1, mitotic checkpoint serine/threonine kinase)
- Bub1b (BUB1B, mitotic checkpoint serine/threonine kinase)
- Cacfd1 (calcium channel flower domain containing 1)
- Clspn (claspin)
- Dclre1a (DNA cross-link repair 1A)
- Egr1 (early growth response 1)
- Ercc2 (excision repair cross-complementing rodent repair deficiency, complementation group 2)
- Foxo3 (forkhead box O3)
- Gt(ROSA)26Sor (gene trap ROSA 26, Philippe Soriano)
- Ifng (interferon gamma)
- Il22ra2 (interleukin 22 receptor, alpha 2)
- Klf10 (Kruppel-like transcription factor 10)
- Lox (lysyl oxidase)
- Mcm3 (minichromosome maintenance complex component 3)
- Mgat5 (mannoside acetylglucosaminyltransferase 5)
- Mir203 (microRNA 203)
- Mirc14
- Msh2 (mutS homolog 2)
- Nbn (nibrin)
- Pcsk6 (proprotein convertase subtilisin/kexin type 6)
- Prf1 (perforin 1 (pore forming protein))
- Ranbp2 (RAN binding protein 2)
- Rasal2 (RAS protein activator like 2)
- Tnfaip8l3 (tumor necrosis factor, alpha-induced protein 8-like 3)
- Trem1 (triggering receptor expressed on myeloid cells 1)

Identifier: MP:0010307
Synonyms: abnormal tumour latency
Parent terms: is a abnormal tumor susceptibility
Child terms with annotated genes: increased tumor latency (8); decreased tumor latency (23)
